mitochondrial signal sequence receptor activity
Rattus norvegicus, Gene Ontology annotations

Binding to a mitochondrial targeting sequence, a short stretch of amino acids found in a protein that acts as a signal to localize the protein to the mitochondrion.

Identifier: GO:0140436
Parent terms: is a signal sequence receptor activity
Aspect: molecular function
Evidence codes: IEA electronic annotation; ISS sequence or structural similarity

Genes annotated directly (1):
- Tomm20 (translocase of outer mitochondrial membrane 20): enables, ISS; IEA
